Set: BL2195 (USP4)
Species: Homo sapiens
Database: Harmonizome dataset NURSA Protein Complexes
Set type: protein complex
Association: protein-protein complex associations by identification of protein in complex recovered using IP-MS
Measurement: protein complex by immuno-precipitation followed by mass spectrometry

Genes (243):
ACTB, ACTC1, ACTL6A, ACTN4, ALDOA, ALYREF, ANXA1, ANXA2, ARHGEF2, ARMC7, BABAM1, BCAS2, BUB3, C4B, CAPG, CCAR2, CCT3, CDC42EP4, CDC5L, CHD6, CHD7, CKAP5, CLASP1, CNOT1, CSNK1D,
CTTN, DCD, DCTN1, DCTN2, DCTN3, DDB1, DDX17, DDX21, DDX3Y, DDX46, DDX5, DDX50, DDX52, DHX15, DIDO1, DNM2, DSP, EEF1A2, EEF1D, EIF2S1, EIF3L, EIF4A1, EIF4A2, EIF4A3, EIF4G1,
ELAVL1, ELOA, ENO3, EP400, ERCC3, EXOSC10, FAM161A, FASN, FBL, FBLL1, FEN1, FHL3, FLNA, FLYWCH2, FUBP1, GAPDH, GCN1, GNL3L, GTF2H1, GTF2H2B, GTF2H3, GTF2H4, GTF2I, GTF3C1, GYS1,
H1-1, HCFC1, HDAC2, HDGF, HK1, HLTF, HNRNPA1, HNRNPA2B1, HNRNPAB, HNRNPC, HNRNPD, HNRNPF, HNRNPH2, HNRNPK, HNRNPM, HNRNPR, HNRNPU, HP1BP3, HSP90AA1, HSP90AB1, HSP90B1, HSPA1B, HSPA1L, HSPA5, HSPA6,
HSPA8, HSPB1, HSPD1, IGFBP3, ILF2, INTS1, KHDRBS1, KHSRP, KIF23, KIF5C, KPNB1, LDHA, LMNA, MAD1L1, MAP2K2, MARS1, MATR3, MDC1, MKI67, MSH6, MYH9, NACA, NACC1, NAT10, NCOR1,
NDRG1, NOLC1, NOP56, NPM1, NUCLEOLIN, NUMA1, NUP153, PAPSS2, PARP1, PBRM1, PCBP1, PCBP2, PGAM1, PGK1, PKN1, PKN2, PKP3, PLIN3, PLOD3, POLDIP3, PPP1R10, PPP2CA, PRDX1, PRDX2, PRKDC,
PRPF8, PRRC2C, PSAT1, PSMC6, PTBP1, PUF60, RACGAP1, RAD50, RAN, RANBP2, RARS1, RBM14, RBM15, RBM25, RBM39, RBMXL1, RCN1, RFC2, RFC3, RFC4, RFC5, RFX5, RIF1, RPA1, RPL10A,
RPL13, RPL17P39, RPL21, RPL3, RPL3L, RPL6, RPL7, RPL7A, RPL8, RPLP0, RPRD2, RPS3A, RPS4Y1, RPS5, RPS8, RPSA, SEC16A, SEPTIN2, SEPTIN9, SET, SFPQ, SLIT3, SMARCC2, SND1, SNRNP200,
SNRPB2, SP1, SPTAN1, STIP1, TAF15, TAGLN3, TALDO1, TARDBP, TBL3, TCOF1, TKT, TLN1, TOP1, TOP2A, TOP2B, TPI1, TPR, TRIM28, TRIP13, TRRAP, TUBA1B, TUBA3E, TUBB, TUBB4B, U2AF1,
UBA1, UBE2Z, UBR3, USO1, USP11, USP15, USP4, VIM, WDR5, WRNIP1, XRCC6, YWHAB, YWHAE, YWHAZ, ZBTB14, ZMYND8, ZNF284, ZNF687
